Organism: Rattus norvegicus
Source: Gene Ontology annotations
Aspect: biological process
Evidence codes: IEA electronic annotation; ISO sequence orthology; ISS sequence or structural similarity

Genes annotated directly (3):
- Cbl (Cbl proto-oncogene): involved in, IEA; ISO
- Cblb (Cbl proto-oncogene B): involved in, ISS; ISO
- Ift20 (intraflagellar transport 20): involved in, IEA; ISO

Further genes annotated to more specific terms (2):
Adipoq, Phf14

GO term: regulation of platelet-derived growth factor receptor-alpha signaling pathway
Any process that modulates the frequency, rate or extent of platelet-derived growth factor receptor-alpha signaling pathway.
Identifier: GO:2000583
Synonyms: regulation of alphaPDGF receptor signaling pathway; regulation of PDGF receptor-alpha signaling pathway; regulation of platelet-derived growth factor receptor-alpha signalling pathway
Parent terms: is a regulation of platelet-derived growth factor receptor signaling pathway
Regulates: regulates platelet-derived growth factor receptor-alpha signaling pathway
Child terms with annotated genes: negative regulation of platelet-derived growth factor receptor-alpha signaling pathway (2)
